Organism: Homo sapiens
Source: Harmonizome dataset GeneSigDB Published Gene Signatures
Set type: PubMedID
Association: gene-PubMedID associations by PubMedID of publication reporting gene signature
Measurement: association by data aggregation

Genes (32):
ABI2 ACAD8 ADPRM ALDH1A3 ANKH CALM3 CAMSAP2 DNAJB9 FKBP5 HACD2 HERPUD1 LIFR LRRFIP2 MAF MPZL1 NCAPD3 NLGN4X NR5A2 OTULIN PAK1IP1 PDCD4 PIK3AP1 PTPRM RAB27A RDX
RNF103 SLC39A10 SOCS2 SPHAR SWT1 UHRF2 ZNF589

Gene list: 16707422-tableS3a
Study: PMID:16707422
Link: http://genesigdb.org/genesigdb/signaturedetail.jsp?signatureId=16707422-tableS3a
